# 'de novo' post-translational protein folding

Organism: Rattus norvegicus
Source: Gene Ontology annotations
Aspect: biological process
Evidence codes: IEA electronic annotation; ISO sequence orthology; ISS sequence or structural similarity; TAS traceable author statement

The process of assisting in the correct noncovalent folding of newly formed polypeptides or folding intermediates of polypeptides that have exited the ribosome and/or have been stabilized and transferred by other chaperone proteins. This process could involve several cycles of ATP hydrolysis.

Genes annotated directly (4):
- Entpd5 (ectonucleoside triphosphate diphosphohydrolase 5): acts upstream of positive effect, ISS; ISO
- Selenof (selenoprotein F): involved in, TAS PMID:11278576; IEA
- Uggt1 (UDP-glucose glycoprotein glucosyltransferase 1): involved in, TAS PMID:10764828
- Sh3glb1 (SH3 domain -containing GRB2-like endophilin B1): acts upstream of or within, ISO

Identifier: GO:0051084
Synonyms: 'de novo' posttranslational protein folding
Parent terms: is a 'de novo' protein folding
